GO term: regulation of Wnt signaling pathway
Species: Macaca mulatta
Database: Gene Ontology annotations
Description: Any process that modulates the frequency, rate or extent of the activity of the Wnt signal transduction pathway.
Identifier: GO:0030111
Synonyms: regulation of frizzled signaling pathway; regulation of frizzled signalling pathway; regulation of Wnt receptor signaling pathway; regulation of Wnt receptor signalling pathway; regulation of Wnt-activated signaling pathway
Parent terms: is a regulation of signal transduction
Regulates: regulates Wnt signaling pathway
Child terms with annotated genes: positive regulation of Wnt signaling pathway (109); negative regulation of Wnt signaling pathway (125); regulation of canonical Wnt signaling pathway (203); regulation of non-canonical Wnt signaling pathway (15)
Aspect: biological process
Evidence codes: IBA biological aspect of ancestor; IEA electronic annotation

Genes annotated directly (2):
- GSKIP (GSK3B interacting protein): involved in, IBA; IEA
- MDFIC (MyoD family inhibitor domain containing): involved in, IBA; IEA

Genes annotated directly: involved in, IBA (5):
STK11, MDFI, A0A5F8ALR5, ANKRD6, ASB16

Genes annotated directly: involved in, IEA (5):
- TMEM237 (transmembrane protein 237)
- SNX3 (sorting nexin 3)
- ITGA3 (integrin subunit alpha 3)
- DCDC2 (doublecortin domain containing 2)
- SFRP2 (secreted frizzled related protein 2)

Further genes annotated to more specific terms (240):
A0A1D5RI02, ADGRA2, ADNP, ALPK2, AMER1, AMER2, AMFR, ANKRD66, APC, APC2, APCDD1, APCDD1L, APOE, ATP6AP2, ATP6V1C2, AXIN1, AXIN2, BAMBI, BICC1, BMP2, BTRC, C11H12orf43, CAPRIN2, CBY1, CCAR2,
CCDC134, CCDC88C, CCN4, CCNY, CCNYL1, CDC73, CDH3, CDK14, CDON, CHD8, CLSTN1, COL1A1, CRBN, CSNK1A1, CSNK1A1L, CSNK1D, CSNK1E, CSNK1G1, CSNK1G2, CSNK1G3, CTNNB1, CTNNBIP1, CTNND2, CYLD, DAAM2,
DAB2, DAB2IP, DACT1, DACT3, DDIT3, DDX3X, DEPDC1B, DISC1, DIXDC1, DKK1, DKK2, DKK3, DKK4, DKKL1, DRAXIN, EGF, EGFR, EGR1, EMD, FAM53B, FERMT1, FOLR1, FRAT1, FRMD8, FRZB,
FZD6, FZD7, FZD9, GID8, GLI1, GLI3, GNAQ, GPC3, GPC5, GRB10, GREM1, GSK3B, HHEX, HIC1, HSP90B1, IGFBP1, IGFBP2, IGFBP4, ILK, INVS, JADE1, JRK, KANK1, KREMEN1, LATS1,
LATS2, LGR4, LGR5, LGR6, LIMD1, LMBR1L, LOC114674380, LOC114674388, LOC700258, LOC704495, LOC706619, LOC715684, LRP4, LRRK1, LRRK2, LYPD6, LZTS2, MACF1, MAD2L2, MCC, MDK, MESD, MESP1, NEK4, NFATC4,
NFKB1, NHERF1, NKD1, NKD2, NLK, NOG, NOTUM, NPHP3, NPHP4, NRARP, NXN, OTUD5, OTULIN, PFDN5, PIN1, PLEKHA4, PPM1A, PPM1B, PPM1N, PPP2R3A, PRICKLE1, PRKN, PSEN1, PTK7, PTPRO,
PTPRU, RBMS3, RECK, RNF14, RNF146, RNF213, RNF220, RNF43, RSPO1, RSPO2, RSPO3, RSPO4, RUVBL1, RUVBL2, SALL1, SCEL, SDHAF2, SFRP1, SFRP4, SFRP5, SHISA2, SHISA6, SMARCA4, SNAI2, SOST,
SOSTDC1, SOX10, SOX13, SOX17, SOX30, SOX4, SOX9, SPIN1, SPIN4, STK3, STK4, SULF1, SULF2, TAX1BP3, TBL1X, TBL1XR1, TBL1Y, TCF7L2, TERT, TGFB1, TLE1, TLE2, TLE3, TLE6, TLE7,
TLR2, TMEM131L, TMEM132A, TMEM170B, TMEM198, TMEM278, TMEM64, TMEM88, TMEM9, TNKS, TNKS2, TPBG, TPBGL, TRABD2A, TRABD2B, TRPM4, UBAC2, UBE2B, UBR5, USP34, USP46, USP47, USP8, VCP, WDR20,
WDR48, WLS, WNK1, WNK2, WNT11, WNT3, WNT3A, WNT5A, WWOX, WWTR1, XIAP, ZBED3, ZEB2, ZNRF3, ZRANB1
